Organism: Rattus norvegicus
Source: Gene Ontology annotations
Aspect: molecular function
Evidence codes: EXP inferred from experiment; IBA biological aspect of ancestor; IDA direct assay; IEA electronic annotation; IMP mutant phenotype; ISO sequence orthology; ISS sequence or structural similarity; TAS traceable author statement

Genes annotated directly (3):
- Pcyt1a: enables, EXP PMID:12718547; IDA PMID:19783652; IDA PMID:2166941; IDA (part of phosphatidylcholine biosynthetic process) PMID:24275660; 7 more
- Phka1 (phosphorylase kinase regulatory subunit alpha 1): enables, TAS PMID:12401806
- Pcyt1b: enables, IEA; ISS; IBA; ISO

GO term: choline-phosphate cytidylyltransferase activity
Catalysis of the reaction: CTP + choline phosphate = diphosphate + CDP-choline.
Identifier: GO:0004105
Synonyms: CTP:choline-phosphate cytidylyltransferase activity
Parent terms: is a cytidylyltransferase activity
